Gene set: GOBP_NEUROBLAST_DIVISION
Species: Homo sapiens
Database: MSigDB 2026.2.Hs, GO biological process
Description: neuroblast division
Exact source: GO:0055057

Members (11):
- AKNA (AT-hook transcription factor)
- ARHGEF2 (Rho/Rac guanine nucleotide exchange factor 2)
- DCT (dopachrome tautomerase)
- DOCK7 (dedicator of cytokinesis 7)
- FGF13 (fibroblast growth factor 13)
- FGFR2 (fibroblast growth factor receptor 2)
- NUMB (NUMB endocytic adaptor protein)
- NUMBL (NUMB like endocytic adaptor protein)
- RAB10 (RAB10, member RAS oncogene family)
- SOX5 (SRY-box transcription factor 5)
- TEAD3 (TEA domain transcription factor 3)
